Relations of Homo sapiens STEAP1 in MSigDB transcription factor motif sets, through Pathway Commons

STEAP1 has its expression controlled by HNF1A; LEF1; TCF4; ZHX2.